Organism: Canis lupus familiaris
Source: Gene Ontology annotations
Aspect: biological process
Evidence codes: IBA biological aspect of ancestor

Genes annotated directly (2):
- DSE (dermatan sulfate epimerase): involved in, IBA
- DSEL (dermatan sulfate epimerase like): involved in, IBA

Further genes annotated to more specific terms (22):
B3GALT6, B3GAT1, B3GAT2, B3GAT3, CHPF, CHPF2, CHST11, CHST13, CHST3, CHST7, CHSY1, CHSY3, CSGALNACT1, CSGALNACT2, GALNS, GUSB, HEXB, HYAL4, PXYLP1, SLC35B2, XYLT1, XYLT2

GO term: chondroitin sulfate proteoglycan metabolic process
The chemical reactions and pathways involving chondroitin sulfate proteoglycans, which consist of a core protein linked to a chondroitin sulfate glycosaminoglycan. The chondroitin sulfate chain is composed of the repeating disaccharide unit beta-(1,4)-D-glucuronic acid-beta-(1,3)-N-acetyl-D-galactosamine, the latter of which can be O-sulfated.
Identifier: GO:0050654
Synonyms: chondroitin sulfate proteoglycan metabolism; chondroitin sulphate proteoglycan metabolic process; chondroitin sulphate proteoglycan metabolism
Parent terms: is a proteoglycan metabolic process
Child terms with annotated genes: chondroitin sulfate proteoglycan catabolic process (4); chondroitin sulfate proteoglycan biosynthetic process (18)
